# L-tyrosine catabolic process

Organism: Drosophila melanogaster
Source: Gene Ontology annotations
Aspect: biological process
Evidence codes: IBA biological aspect of ancestor; IEA electronic annotation; IMP mutant phenotype; ISS sequence or structural similarity

The chemical reactions and pathways resulting in the breakdown of L-tyrosine.

Genes annotated directly (6):
- hgo (homogentisate 1,2-dioxygenase): involved in, ISS
- GstZ1 (Glutathione S transferase Z1): involved in, ISS
- GstZ2 (Glutathione S transferase Z2): involved in, ISS
- Faa (Fumarylacetoacetase): involved in, ISS; IBA; IEA
- Tat (Tyrosine aminotransferase): involved in, IMP PMID:33319750; IBA
- Hpd (4-hydroxyphenylpyruvate dioxygenase): involved in, IMP PMID:38165175; IBA

Identifier: GO:0006572
Synonyms: tyrosine breakdown; tyrosine catabolism; tyrosine degradation
Parent terms: is a amino acid catabolic process; is a aromatic amino acid catabolic process; is a proteinogenic amino acid catabolic process
